Organism: Homo sapiens
Source: ChEA3 tissue library, hematopoietic
Content: genes co-expressed with the factor in samples of this tissue

Co-expressed genes (300):
RP11-511P7.4 RP11-632K21.6 RP11-632K21.7 CTD-3066C23.1 RP11-690I21.1 CKAP5 GAL3ST4 CACUL1 ZFP30 PSMC1P13 RP11-480I12.2 MRPS11P1 ANXA10 GORASP1 PSMC1P6 RP11-81A22.5 YWHAH AL356289.1 TSNAX CNGB3 PSMC1P10 BLCAP DGCR8 RP11-777B9.4 RDH8
PAN3 FDX1P1 CEP19 PSMC1P3 G2E3 SMCO2 SH3GL1P2 MIA-RAB4B PRSS8 CRLF3 SCML2 PTPRVP PAK2 PWP1 PPP4R2 RP11-163O19.8 LRRC43 PPP2R2C PPP3CC XXBAC-BCX105G6.12 H2AJ PNPLA7 RP11-397G17.1 SENP7 SUCLG2P4
SDHAF4 BAG1 COG8 RP11-717K11.2 PRMT2 RPS6KB1 CEP78 DMRTC1 RP11-578F21.2 CTD-2160D9.1 UPF2 RPL21P122 RAB12 YPEL5P2 GAPDHP22 DMRTC1B NIPA1 BCAS4 ZNF81 WFDC3 N4BP2L2 TYR RP11-128B16.5 MON2 DDX18P5
RUBCNL SLC33A1 RPS16P5 FFAR4 CTD-2083E4.5 RPS6KA3 LCA5L TPTE2P1 BCAS2P3 ZMYM2 RP5-882O7.1 CNIH3 GLIPR1L2 RPS6P20 PHYHD1 PSMC1P12 LAMC3 ZNF493 PSMC1 FAR2P2 HYCC2 DPYD CCN6 RP11-428G5.7 KCTD6
RP11-597D13.7 DGCR5 SLC17A7 RPL21P135 PSMG2 RP11-81M19.3 SLC17A4 BCAS2 GJB1 UBE2CP2 KLF2P4 AC024060.1 EHMT1 TMEM68 CHURC1-FNTB RCSD1 FMO1 PHIP ITGAD SLC29A4 RP11-813P10.2 SSBP2 ARPP21 C3orf70 VIPR2
KMT2E HNRNPA3P16 ERICH1 RAB42 ODAPH TRPV3 TUBB8P9 F2RL3 TMEM62 AC131263.1 ABCG1 CCDC12 PRORY LCAT GABRA3 EGF LUC7L3 HERPUD2 TIA1 SIGLEC11 EIF1AD SLC27A1 POLR2I RP11-730A19.5 SLC35D1
PSMC1P9 GABRA4 MIA DSC3 HACE1 LBHD1 OR7A17 SLC25A43 RPLP0P2 RP11-640N20.6 TAPT1 ZNF518B TRBV5-8 RP11-339B9.1 MTND1P14 GRK5 ELFN1 RAB43 PLA2G4C RPL30P1 OR7A19P SFPQ ZNF747 ZNF709 FDX1
RP11-366I13.3 RP11-577H5.5 AC024560.3 FBXW7 INSIG1 CTD-2410N18.1 FER1L4 CD2AP RPS4XP19 RP11-644F5.15 RP11-385M4.3 PSMC1P2 RB1CC1 CA11 HECTD2 WASHC2A BCAS2P1 RPL23AP59 CTD-2012J19.1 TCF3 SGCB SLC39A5 MALT1 PTGES PHLPP1
MYT1L B3GAT3P1 FBLIM1 TMPRSS11B ASIC4 ZNF221 EIF2B1 P2RX5-TAX1BP3 GAPDHP25 NDUFA5 ADAM29 TRMT61B RP11-434D2.9 SLC1A6 GRAMD2A MINAR2 ZFP2 RP11-345K9.3 HTR7P1 AC069213.4 SYT16 RP11-528A10.2 FAM149A SLC28A2 CHST15
RP11-188I24.1 PLEKHM1P1 RPS10P21 POMT2 ARHGEF4 CYP2R1 KCNQ3 UPK3BL1 TAF12 AC004453.8 PPIHP1 NUB1 UGT8 RP11-25H11.1 FMO3 RPS7P11 TIPE1 VCPKMT YTHDC1 RP11-496H1.1 ETF1P2 OR2AK2 BCL7A CELA2A LAMA1
KLHL2 PRR3 ZNG1F CCDC27 GATD1 TTC16 ANKUB1 RPL23AP87 TEX9 RPL23AP51 KCNJ16 SLC6A11 ADGRG4 CHDH XPNPEP2 HNF1A FGD5P1 GABRA2 MTFR1 PHACTR1 NRF1 LRIG2 CHST6 METTL4 RP11-383G6.4
HMGB1P39 NPM1P51 USPL1 RAET1E COX18 TLK1 PCDHGB8P SLC30A3 CTD-3105H18.5 SUZ12P1 FAM221B TRIM33 HMGB2P1 GPR171 RP11-113D19.9 PPP1R12B TTLL10 RP11-545E8.1 IL10 PRSS37 LPAR3 ZNF587 ZNF83 ST8SIA3 BSND

Transcription factor: DMTF1 (cyclin D binding myb like transcription factor 1)
